Organism: Dictyostelium discoideum
Source: Gene Ontology annotations
Aspect: biological process
Evidence codes: IBA biological aspect of ancestor

Genes annotated directly (2):
- DDB_G0283189 (hypothetical protein): involved in, IBA
- polD1 (DNA polymerase delta catalytic subunit): involved in, IBA

GO term: base-excision repair, gap-filling
Repair of the damaged strand by the combined action of an apurinic endouclease that degrades a few bases on the damaged strand and a polymerase that synthesizes a 'patch' in the 5' to 3' direction, using the undamaged strand as a template.
Identifier: GO:0006287
Parent terms: is a DNA metabolic process; part of base-excision repair
